L-methionine metabolic process
Aspergillus nidulans FGSC A4, Gene Ontology annotations

The chemical reactions and pathways involving L-methionine (2-amino-4-(methylthio)butanoic acid), a sulfur-containing, essential amino acid found in peptide linkage in proteins.

Identifier: GO:0006555
Synonyms: methionine metabolism
Parent terms: is a sulfur amino acid metabolic process; is a proteinogenic amino acid metabolic process
Child terms with annotated genes: L-methionine cycle (6); L-methionine biosynthetic process (10)
Aspect: biological process
Evidence codes: IEA electronic annotation; IEP expression pattern; IMP mutant phenotype

Genes annotated directly (4):
- ANIA_01222 (S-adenosylmethionine synthetase sasA): acts upstream of or within, IMP PMID:4593999
- ANIA_05883 (methylenetetrahydrofolate reductase (NAD(P)H) MET13): involved in, IEA
- ANIA_08215 (methylenetetrahydrofolate reductase (NAD(P)H) MET12): involved in, IEA
- metE: involved in, IEA | acts upstream of or within, IEP PMID:11406274

Further genes annotated to more specific terms (13):
- adi1
- AN10230
- AN2882
- ANIA_01263 (adenosylhomocysteinase)
- ANIA_01446 (cystathionine gamma-lyase CYS3)
- ANIA_02042 (FAD binding domain protein)
- ANIA_02410 (translation initiation factor eIF-2B subunit family protein)
- ANIA_04443 (5-methyltetrahydropteroyltriglutamate-homocysteine S-methyltransferase)
- ANIA_04793 (aspartate-semialdehyde dehydrogenase)
- cysD
- mde1 (methylthioribulose 1-phosphate dehydratase MDE1)
- metG (cystathionine beta-lyase STR3)
- mri1
